RNF123
Homo sapiens, Enrichr library BioPlex 2017

Set type: proteins that physically interact with the named protein or belong to its complex
Resource: http://bioplex.hms.harvard.edu/

Genes (21):
A1BG, AKIRIN2, CHIA, ELAC2, FUOM, GNAZ, HYAL1, INSL3, INSL6, LCMT2, MAP3K6, NSMF, PML, PNPLA1, POPDC1, RDH12, REG4, RNASE3, UBAC1, USP48, ZNF277
